Organism: Homo sapiens
Source: Gene Ontology annotations
Aspect: molecular function
Evidence codes: IDA direct assay; IEA electronic annotation

Genes annotated directly (1):
- METTL1 (methyltransferase 1, tRNA methylguanosine): enables, IDA PMID:31031084; IDA (part of cellular response to stress; part of RNA (guanine-N7)-methylation) PMID:37379838; IEA

GO term: internal mRNA (guanine-N7-)-methyltransferase activity
Catalysis of the reaction: a guanosine in mRNA + S-adenosyl-L-methionine = an N(7)-methylguanosine in mRNA + S-adenosyl-L-homocysteine.
Identifier: GO:0160090
Parent terms: is a mRNA methyltransferase activity
